egg size defective early emb
Caenorhabditis elegans, WormBase phenotype annotations

Egg is smaller or larger compared to eggs of control animals.

Identifier: WBPhenotype:0000044
Parent terms: is a early embryonic lethal; is a egg size variant

Genes whose perturbation gives this phenotype (11):
- pqn-59 (Prion-like (glutamine/asparagine-rich) domain bearing protein pqn-59): (RNAi) WBPaper00025054
- unc-80 (Protein unc-80): (allele) WBPaper00000958
- ima-3 (Importin subunit alpha-3): (RNAi) WBPaper00025054
- him-5 (High Incidence of Males (increased X chromosome loss)): (allele) WBPaper00049555
- C27D9.1 (F-box domain-containing protein): (RNAi) WBPaper00025054
- imb-3 (Importin N-terminal domain-containing protein): (RNAi) WBPaper00025054
- nca-2 (Ion transport domain-containing protein): (RNAi) WBPaper00025054
- cid-1 (4Fe-4S ferredoxin-type domain-containing protein): (RNAi) WBPaper00025054
- ptc-1 (Protein patched homolog 1;SSD domain-containing protein): (RNAi) WBPaper00025054
- F17C8.6 (Rx_N domain-containing protein): (RNAi) WBPaper00025054
- cep-1 (Transcription factor cep-1): (allele) WBPaper00049555
